Set: Negative Regulation of Blood Vessel Morphogenesis (GO:2000181)
Species: Homo sapiens
Database: Enrichr library GO Biological Process 2026
Set type: genes annotated to a Gene Ontology biological process
Resource: http://www.geneontology.org/

Genes (83):
ADAMTS1 ADGRB1 AGO1 ALOX5 AMOT ANGPT4 APOH ATF2 ATP2B4 CCN6 CCR2 CD160 CD36 CLDN5 CNMD COL4A2 COL4A3 CTNNB1 CXCL10 CXCR3 DAB2IP DCN ECSCR EFNA3 EMILIN1
FASLG FOXC1 FOXJ2 FOXO4 GDF2 GHRL GTF2I HGS HHEX HLA-G HOXA5 HRG HSPG2 IL17F ISM1 KLF4 KLK3 KRIT1 MECP2 MINAR1 NAXE NPPB NPR1 PDE3B PF4
PGK1 PML PPARG PRL PTPN6 PTPRM QKI RELA RGCC ROCK1 ROCK2 SARS1 SEMA3E SEMA6A SERPINF1 SHC1 SPARC SPINK5 SPRED1 SPRY2 STAB1 STAT1 SULF1 SYNJ2BP TEK
TGFB2 THBS1 THBS2 THBS4 TNMD VASH1 WNT4 YJEFN3
